Organism: Homo sapiens
Source: miEAA, miRPathDB GO Biological process mature

microRNAs (9):
- hsa-miR-15a-5p
- hsa-miR-34a-5p
- hsa-miR-1915-5p
- hsa-miR-27a-3p
- hsa-miR-625-3p
- hsa-miR-195-5p
- hsa-miR-133a-3p
- hsa-miR-184
- hsa-miR-199a-3p

microRNA set: negative regulation of mitochondrion organization
